CIL55
Homo sapiens, Probes & Drugs

Targets (7):
- HSF1 (heat shock transcription factor 1): cellular pActivity 4.87
- RAD52 (RAD52 DNA repair protein): biochemical pActivity 5.08
- KMT2A (lysine methyltransferase 2A): biochemical pActivity 4.4
- PAX8 (paired box 8): cellular pActivity 5.03
- GPR55 (G protein-coupled receptor 55): biochemical pActivity 5.2
- RORC (RAR related orphan receptor C): biochemical pActivity 4.82
- MEN1 (menin 1): biochemical pActivity 4.4
